Organism: Homo sapiens
Source: Enrichr library CellMarker Augmented 2021
Set type: marker genes of a cell type
Resource: http://biocc.hrbmu.edu.cn/CellMarker/

Genes (100):
- A2M (alpha-2-macroglobulin)
- ABO (ABO, alpha 1-3-N-acetylgalactosaminyltransferase and alpha 1-3-galactosyltransferase)
- ACE (angiotensin I converting enzyme)
- ACKR1 (atypical chemokine receptor 1 (Duffy blood group))
- ACVRL1 (activin A receptor like type 1)
- ADCY4 (adenylate cyclase 4)
- ADGRF5 (adhesion G protein-coupled receptor F5)
- ADH1B (alcohol dehydrogenase 1B (class I), beta polypeptide)
- ALDH1A1 (aldehyde dehydrogenase 1 family member A1)
- ALDH2 (aldehyde dehydrogenase 2 family member)
- APLNR (apelin receptor)
- AQP1 (aquaporin 1 (Colton blood group))
- ARHGEF15 (Rho guanine nucleotide exchange factor 15)
- BCL6B (BCL6B transcription repressor)
- BMX (BMX non-receptor tyrosine kinase)
- C1QA (complement C1q A chain)
- C1QB (complement C1q B chain)
- C1QC (complement C1q C chain)
- C2CD4B (C2 calcium dependent domain containing 4B)
- C7 (complement C7)
- CALCRL (calcitonin receptor like receptor)
- CCL14 (C-C motif chemokine ligand 14)
- CCL19 (C-C motif chemokine ligand 19)
- CCL21 (C-C motif chemokine ligand 21)
- CD163 (CD163 molecule)
- CD34 (CD34 molecule)
- CD93 (CD93 molecule)
- CDH5 (cadherin 5)
- CLDN5 (claudin 5)
- CLEC10A (C-type lectin domain containing 10A)
- CLEC14A (C-type lectin domain containing 14A)
- CLEC1A (C-type lectin domain family 1 member A)
- COX4I2 (cytochrome c oxidase subunit 4I2)
- CPA3 (carboxypeptidase A3)
- CSF1R (colony stimulating factor 1 receptor)
- CYYR1 (cysteine and tyrosine rich 1)
- ECSCR (endothelial cell surface expressed chemotaxis and apoptosis regulator)
- EMCN (endomucin)
- EPCAM (epithelial cell adhesion molecule)
- ERG (ETS transcription factor ERG)
- ESAM (endothelial cell adhesion molecule)
- F13A1 (coagulation factor XIII A chain)
- FGD5 (FYVE, RhoGEF and PH domain containing 5)
- FHL5 (four and a half LIM domains 5)
- FOLR2 (folate receptor beta)
- FPR3 (formyl peptide receptor 3)
- GGT5 (gamma-glutamyltransferase 5)
- GIMAP4 (GTPase, IMAP family member 4)
- GIMAP6 (GTPase, IMAP family member 6)
- GIMAP7 (GTPase, IMAP family member 7)
- GIMAP8 (GTPase, IMAP family member 8)
- GJA4 (gap junction protein alpha 4)
- GPIHBP1 (glycosylphosphatidylinositol anchored high density lipoprotein binding protein 1)
- HBB (hemoglobin subunit beta)
- HPGDS (hematopoietic prostaglandin D synthase)
- IFI27 (interferon alpha inducible protein 27)
- IGHA1 (immunoglobulin heavy constant alpha 1)
- IGKC (immunoglobulin kappa constant)
- ITGA9 (integrin subunit alpha 9)
- KDR (kinase insert domain receptor)
- LTF (lactotransferrin)
- LYVE1 (lymphatic vessel endothelial hyaluronan receptor 1)
- LYZ (lysozyme)
- MGP (matrix Gla protein)
- MMRN1 (multimerin 1)
- MMRN2 (multimerin 2)
- MPEG1 (macrophage expressed 1)
- MRC1 (mannose receptor C-type 1)
- MS4A4A (membrane spanning 4-domains A4A)
- MS4A6A (membrane spanning 4-domains A6A)
- MYCT1 (MYC target 1)
- MYH11 (myosin heavy chain 11)
- MYO15B (myosin XVB)
- NOTCH4 (notch receptor 4)
- PECAM1 (platelet and endothelial cell adhesion molecule 1)
- PLVAP (plasmalemma vesicle associated protein)
- RAMP3 (receptor activity modifying protein 3)
- RNASE1 (ribonuclease A family member 1, pancreatic)
- ROBO4 (roundabout guidance receptor 4)
- SCARF1 (scavenger receptor class F member 1)
- SELE (selectin E)
- SELP (selectin P)
- SHE (Src homology 2 domain containing E)
- SIGLEC1 (sialic acid binding Ig like lectin 1)
- SLC40A1 (solute carrier family 40 member 1)
- SLCO2B1 (solute carrier organic anion transporter family member 2B1)
- SOX17 (SRY-box transcription factor 17)
- SPARCL1 (SPARC like 1)
- STAB1 (stabilin 1)
- TDRD10 (tudor domain containing 10)
- TEK (TEK receptor tyrosine kinase)
- TIE1 (tyrosine kinase with immunoglobulin like and EGF like domains 1)
- TMEM176A (transmembrane protein 176A)
- TMEM176B (transmembrane protein 176B)
- TNFSF10 (TNF superfamily member 10)
- TPSAB1 (tryptase alpha/beta 1)
- TPSB2 (tryptase beta 2)
- VSIG4 (V-set and immunoglobulin domain containing 4)
- VWF (von Willebrand factor)
- ZNF366 (zinc finger protein 366)

Set: Epithelial cell:Epithelium
